Gene list: ube2q1
Species: Homo sapiens
Database: Harmonizome dataset GeneRIF Biological Term Annotations
Description: ubiquitin-conjugating enzyme E2Q family member 1. The modification of proteins with ubiquitin is an important cellular mechanism for targeting abnormal or short-lived proteins for degradation. Ubiquitination involves at least three classes of enzymes: ubiquitin-activating enzymes (E1s), ubiquitin-conjugating enzymes (E2s), and ubiquitin-protein ligases (E3s). This gene encodes a member of the E2 ubiquitin-conjugating enzyme family. The encoded protein is 98% identical to the mouse counterpart. [provided by RefSeq, Jul 2008] (NCBI Entrez Gene Database, 55585)
Set type: biological term
Association: gene-biological term associations from literature-supported statements describing functions of genes
Measurement: association by literature curation

Genes (5):
UBE2Q1, TRIP12, HERC3, HERC2, UBE4B
